Compound: Lerociclib
Species: Homo sapiens
Database: Probes & Drugs

Targets (13):
- CDK6 (cyclin dependent kinase 6): biochemical pActivity 8.52
- CDK2 (cyclin dependent kinase 2): biochemical pActivity 7.14
- TTK (TTK protein kinase): biochemical pActivity 8.38
- NEK10 (NIMA related kinase 10): biochemical pActivity 9.7
- NUAK2 (NUAK family kinase 2): biochemical pActivity 9.15
- CCND1 (cyclin D1): biochemical pActivity 9.0
- ULK2 (unc-51 like autophagy activating kinase 2): biochemical pActivity 8.26
- CCNH (cyclin H): biochemical pActivity 6.55
- CCND3 (cyclin D3): biochemical pActivity 8.52
- FLT3 (fms related receptor tyrosine kinase 3): biochemical pActivity 7.92
- CDK9 (cyclin dependent kinase 9): biochemical pActivity 7.55
- CCNT1 (cyclin T1): biochemical pActivity 7.55
- CDK4 (cyclin dependent kinase 4): inhibitor; biochemical pActivity 9.0
